Midi_438, allen brain
Homo sapiens, Human Reference Atlas ASCT+B tables

Located in: brain
Organ: allen brain
References: Siletti, Kimberly et al. 2022. "Transcriptomic diversity of cell types across the adult human brain." bioRxiv. https://doi.org/10.1101/2022.10.12.511898; https://doi.org/10.1101/2022.10.12.511898

Gene markers (3):
AC010091.1, NPPC, NPSR1
